# pyridoxal 5'-phosphate biosynthetic process

Organism: Candida albicans SC5314
Source: Gene Ontology annotations
Aspect: biological process
Evidence codes: IBA biological aspect of ancestor; IEA electronic annotation

The chemical reactions and pathways resulting in the formation of pyridoxal phosphate, pyridoxal phosphorylated at the hydroxymethyl group of C-5, the active form of vitamin B6.

Genes annotated directly (3):
- PDX3 (pyridoxamine-phosphate oxidase): involved in, IBA
- SNO1 (putative pyridoxal 5'-phosphate synthase): acts upstream of or within, IEA | involved in, IBA
- SNZ1 (pyridoxine biosynthesis protein): acts upstream of or within, IEA | involved in, IBA

Further genes annotated to more specific terms (2):
- BUD16 (putative pyridoxal kinase)
- CAALFM_C601750CA (putative pyridoxal kinase)

Identifier: GO:0042823
Synonyms: active vitamin B6 biosynthesis; active vitamin B6 biosynthetic process; pyridoxal phosphate anabolism; pyridoxal phosphate biosynthesis; pyridoxal phosphate formation; pyridoxal phosphate synthesis
Parent terms: is a vitamin B6 biosynthetic process; is a pyridoxal 5'-phosphate metabolic process; is a aldehyde biosynthetic process; is a organophosphate biosynthetic process
Child terms with annotated genes: pyridoxal 5'-phosphate salvage (2)
